Organism: Mus musculus
Source: miEAA, GO Annotations indirect mature

microRNAs (47):
mmu-let-7b-5p, mmu-miR-10a-5p, mmu-miR-10b-5p, mmu-miR-1195, mmu-miR-1199-5p, mmu-miR-122-5p, mmu-miR-136-5p, mmu-miR-15a-5p, mmu-miR-17-5p, mmu-miR-185-5p, mmu-miR-1894-5p, mmu-miR-1943-5p, mmu-miR-1a-3p, mmu-miR-210-3p, mmu-miR-3064-3p, mmu-miR-3065-5p, mmu-miR-3075-5p, mmu-miR-3089-5p, mmu-miR-3090-3p, mmu-miR-31-5p, mmu-miR-3109-3p, mmu-miR-324-3p, mmu-miR-339-5p, mmu-miR-340-5p, mmu-miR-3473a,
mmu-miR-3473c, mmu-miR-34b-5p, mmu-miR-425-5p, mmu-miR-466d-5p, mmu-miR-466f, mmu-miR-466h-5p, mmu-miR-466i-5p, mmu-miR-466j, mmu-miR-466k, mmu-miR-466l-5p, mmu-miR-466m-5p, mmu-miR-466n-5p, mmu-miR-509-5p, mmu-miR-5135, mmu-miR-541-5p, mmu-miR-665-3p, mmu-miR-669m-5p, mmu-miR-706, mmu-miR-804, mmu-miR-882, mmu-miR-883b-5p, mmu-miR-9-5p

microRNA set: striated muscle contraction (GO:0006941)
